Organism: Canis lupus familiaris
Source: Gene Ontology annotations
Aspect: biological process
Evidence codes: IEA electronic annotation

Genes annotated directly (1):
- ALOX5 (arachidonate 5-lipoxygenase): involved in, IEA

GO term: leukotriene A4 biosynthetic process
The chemical reactions and pathways resulting in the formation of leukotriene A4.
Identifier: GO:1901753
Synonyms: eoxin A4 biosynthesis; leukotriene A4 anabolism; leukotriene A4 biosynthesis; leukotriene A4 formation; leukotriene A4 synthesis; LTA4 biosynthesis
Parent terms: is a leukotriene biosynthetic process; is a long-chain fatty acid biosynthetic process; is a ether biosynthetic process; is a fatty acid derivative biosynthetic process; is a leukotriene A4 metabolic process
